# mucopolysaccharidosis IV

Organism: Mus musculus
Source: Rat Genome Database disease ontology annotations
Evidence codes: IAGP association of genotype and phenotype; ISO sequence orthology

A mucopolysaccharidosis characterized by a deficiency of the lysosomal enzymes galactose 6-sulfate sulfatase (Type A) or beta-galactosidase (Type B) needed to break down the keratan sulfate sugar chain.

Genes annotated directly (3):
- Glb1 (galactosidase, beta 1): ISO PMID:11511921; ISO PMID:19091613; ISO from CTD PMID:1928092
- Galns (galactosamine (N-acetyl)-6-sulfatase): IAGP from MouseDO; ISO from CTD; ISO from ClinVar PMID:10814710
- Ccl11 (C-C motif chemokine ligand 11): ISO PMID:22176730

Identifier: DOID:12804
Synonyms: deficiency of chondroitinsulphatase; deficiency of N-acetylgalactosamine-6-sulphatase; eccentro osteochondrodysplasia; eccentroosteochondrodysplasia; Eccentroosteochondrodysplasias; eccentro-osteochondrodysplasias
Parent terms: is a mucopolysaccharidosis
Child terms with annotated genes: mucopolysaccharidosis IVA (1); mucopolysaccharidosis type IVB (1)
